Organism: Mus musculus
Source: Enrichr library MGI Mammalian Phenotype Level 4 2024
Set type: genes associated with a phenotype
Resource: http://www.informatics.jax.org/

Genes (75):
Best1, Clcn3, Col4a5, Pdc, Fzd5, Cacna1f, Cstb, Rlbp1, Gucy1a1, Mip, Cabp4, Cabp5, Sort1, Alms1, Trpc7, Egflam, Rbp1, Ngfr, Glrx2, Rcvrn, Lbr, Icam1, Trpc6, Grm6, Mitf,
Cnga3, Rorb, Trpc3, Rgr, Rdh12, Gnat1, Nos3, Abcb5, Mfsd2a, Stk38, Hcar1, Tyr, Ntn4, Dram2, Btd, Abca4, Nrl, Prss56, Cngb3, Nxnl1, Crygc, Rp2, Sema4a, Rpe65, Lca5,
Gucy2d, Itgb2, Rpgr, Glra3, Nrtn, Rgs9bp, Cyp4v3, THUMPD3-AS1, Lamb2, Map3k1, Gja8, Trpm1, Hoxb2, Optn, Rgs9, Clcn2, Rp1, Muc5ac, Myh9, Far2, Maged1, Kcnj10, Pde6b, Rrh, P3h2

Set: Abnormal Eye Physiology MP:0005253
